cardiospondylocarpofacial syndrome
Homo sapiens, Rat Genome Database disease ontology annotations

Identifier: DOID:9000890
Synonyms: CSCF; Mitral regurgitation, conductive deafness, and fusion of cervical vertebrae and of carpal and tarsal bones
Parent terms: is a mitral valve insufficiency; is a Conductive Hearing Loss
Evidence codes: IAGP association of genotype and phenotype

Genes annotated directly (1):
- MAP3K7 (mitogen-activated protein kinase kinase kinase 7): IAGP from ClinVar; IAGP from OMIM; IAGP from ClinVar PMID:20186786; 4 more
